Cyclic thrombocytopenia
Homo sapiens, Enrichr library Rare Diseases AutoRIF Gene Lists

Set type: genes associated with a disease
Resource: https://amp.pharm.mssm.edu/geneshot/

Genes (59):
CD63, ADAMTS13, HLA-B, HGF, C5, CD14, PRKCA, TAT, CTH, CASP3, CD34, F2, ADCYAP1, CA2, TTPA, RPE, CCR3, POMC, MYD88, EFS, TLR4, STX2, VWF, KDR, TPO,
SRC, C3, CEACAM5, STX1B, SSB, VIP, CREB1, CRP, GATA1, G6PC3, CFH, GPT, CD40, NOTO, JAK2, EPO, LMO2, VEGFA, RHO, HP, PIP, OMP, LY96, PRKACG, PRKAR1A,
HDC, AFP, KIT, TNF, MAL, CD36, IGF1, FDPS, VASP
